Organism: Homo sapiens
Source: Enrichr library BioPlex 2017
Set type: proteins that physically interact with the named protein or belong to its complex
Resource: http://bioplex.hms.harvard.edu/

Genes (31):
CNBP CPNE4 DGCR8 GPATCH4 H1-4 KNOP1 MAK16 NOL12 NOP53 NPM1 PLEKHO1 PRDM5 PRR11 PUM3 RBM34 RPL14 RPL18 RPL18A RPL28 RPL30 RPL37A RPL8 RRP8 RRS1 SART3
STAU1 WDR46 WDR55 ZBTB48 ZNF512 ZNF71

Gene list: FTSJ3
